Organism: Caenorhabditis elegans
Source: WormCat

Genes (7):
F13D2.1, F54E2.2, lev-9, T21D12.12, T27E4.5, T28C12.6, tep-1

Category: Proteolysis general: inhibitor: other
